# dentate gyrus KO tcf4

Organism: Homo sapiens
Source: Enrichr library Enrichr Users Contributed Lists 2020
Set type: gene lists contributed by users
Resource: https://maayanlab.cloud/Enrichr

Genes (681):
IRAK1BP1, BAIAP2, MYCN, PRKAB2, NDFIP2, PCSK2, ASIC2, SLITRK5, RASGRF2, NGEF, CCDC88C, ACBD4, RSPO1, RPS6KA4, SOX8, LMNA, RIMS2, STC2, RGS14, LMO2, TIMP3, GNG4, TMEM158, GYPC, TNNT1,
DSEL, FRZB, TYMS, PCLO, BNIP2, IL20RB, FBN2, ADCY2, PRRT1, ADCY6, CAMK1D, MEX3B, BAMBI, RASGRP1, GRAMD4, FRA10AC1, ACYP2, E2F3, ARHGAP26, DUSP26, DBT, FAM131A, ARHGAP27, NRXN3, RASA2,
RFX3, GRP, CCNB1IP1, SMOC2, POU3F1, BHLHE22, LRRN1, LRIG1, NFASC, ANKRD50, BTBD17, SPTBN1, KIF1A, PDYN, CLIP3, IGSF3, CRTAC1, PTPRO, LRP4, PLEKHD1, KCNF1, CCDC184, CAMK2D, FBXO34, PDZRN4,
SLC16A2, WNK4, TEX9, ARF3, RNF19B, ALCAM, PPP1R7, GALNS, MATN2, SLC4A4, SYCE2, ARF6, PIP4K2A, FOXRED2, CYTH1, TTLL1, RTN4RL1, PDPK2P, PRKRA, DIRAS2, ERCC6, KCTD15, ADCY8, DGKH, CDKL1,
HDAC1, SSBP3, ZMAT4, PACS2, KCNN1, NANOS1, GMPR, GDA, FYCO1, PARVB, THUMPD3, KCNQ3, GLIS3, CC2D2A, PXK, CMYA5, YDJC, SUSD4, PFKP, RGS17, PDGFRA, TUNAR, PLA2G12A, SIVA1, SNCAIP,
PFDN2, LIFR, SHISA6, IL1RAPL2, HAUS4, GSR, NOTCH1, ZDHHC22, SLC16A10, SLC12A7, CADM1, FAR2, NEURL1B, FAM184B, NACC2, ESYT3, TGFA, SLC35G1, NCALD, LHFPL2, ISOC1, ALDH3B1, NCOA3, B3GALT5, RRAGC,
PRR15, ST6GAL2, SMG5, STXBP1, CEBPG, LAMB1, LRFN5, SYN3, ANAPC1, CLVS2, ALDOC, SLC1A3, BAIAP3, TIAM2, IL6ST, MATN4, SRP9, GNG12, SLC35F3, USP6, GAD1, LAMA3, USP27X, KCNJ10, ESRRG,
MMD, SH3BGRL2, JUND, SLC25A4, QPCT, BGN, MAPK8IP1, GPR68, THBS3, CADM2, LYPD6, CHD3, THSD7A, DTNA, TTL, RSPO3, BRD9, CDH11, MEF2A, GRIK4, CDC40, ITGA7, UBTF, DIP2A, ITPR1,
ADCY1, EPHB6, FOXP2, KIF22, SOCS2, TUBGCP2, LRP1, GAS1, SH3GLB1, PPFIA4, GRIK3, GATA2, MRC1, TTYH3, PPP1R14C, DHX29, RASD2, BCL11B, PAQR9, GPR12, HES6, NUDT4, RAMP1, TMPO, MSN,
CDH13, SST, KLHDC8A, LIMCH1, REPS2, MAP2K6, SMC4, SYN2, NSMF, SIDT1, MAS1, MAGI1, FXYD7, C1QL3, QRSL1, SLCO5A1, SPHKAP, ATP2B3, HIC2, LY6H, CNST, MAPK9, KCTD13, TRIQK, SLC8A2,
CHST15, FAM114A2, USP29, KLHL2, RASA1, PXDC1, GAS7, TBC1D15, NFIC, CD200, HK3, ATP8A1, HSP90B2P, TMEM200A, OTUD7A, AFAP1L1, OGN, ARHGEF28, FMO1, GLS, SDK2, ACTN2, KNTC1, CPNE9, NPY2R,
CRYL1, RFX7, ITGA6, ME3, SBF1, KLHL32, GGA2, RCN1, RALGAPA2, PDGFA, TMEM44, TESC, SLC25A52, RNF144A, OMA1, DOT1L, SGSM2, CDKN1A, SNX25, TMCC3, KCNC4, ATP2C1, SEZ6L2, FKBP7, HACE1,
LMTK2, SLITRK2, EGR3, TRPM3, NCKAP5, PMM1, EML6, GLO1, PAFAH1B3, ACVR1, BCKDHB, IL17D, EPHB1, NRSN2, AGRN, CCDC74B, SPARC, GNAL, KLHL1, RASGRF1, GNB4, CDH2, ADAM23, HS3ST1, QTMAN,
ARSB, DTD1, MFAP3L, SARDH, LRRN3, PFKL, TMTC1, NECAB2, IER5, ZBTB17, BZW2, TIA1, GFRA1, ITGA4, FBLN1, IGF1, LPL, ABLIM3, CDHR1, TGFB3, SMO, IFITM3, ASCL1, ENTPD3, UBALD1,
PPP3R1, SFXN1, MMP17, AMER3, SLC45A4, PCDH7, SH3BP4, RCOR2, CYTH4, RGS2, RIMS4, SLC24A4, BNC2, FEZ2, TMCC2, SSBP2, MEX3C, SLC38A3, ADAMTS9, SLC25A51, GNG7, TNRC18, TRPA1, PPP1R12C, B4GALT1,
NCOR1, SLC40A1, ZFHX3, WNT4, UBOX5, FAM107A, RBM24, OPHN1, TOX3, RANGAP1, SSTR4, UNC5D, JAK2, LMO1, CYB561, TFDP2, ATP2B2, FEM1C, SULF1, KCNN2, DDR2, PRDM8, CAT, SYT7, SERPING1,
RALYL, GSG1L, GPR161, PCDH10, CLCN5, KIRREL3, ABCB10, RYR1, PCDH19, LOXL1, BRINP1, BSN, ATP6V1G1, IFT43, NXN, TSPAN18, ANO3, ASB2, TMSB4X, TXNDC12, SNCA, KLF9, PAK6, ATP1B3, PAXBP1,
PHACTR3, SLCO1C1, DLGAP4, DHX40, CCDC74A, SACK1D, KCNAB1, FBXL7, ENPP1, TBC1D16, AGFG1, SPON1, PDPK1, SLC27A2, KCNS2, SLC25A29, FXYD2, NNT, TELO2, PPP4R1, TRIM8, TRAF6, GABRA1, NEDD4L, ANKRD63,
ARHGEF2, UBE2E3, NAB2, COBL, GLRA2, RNF166, FNDC1, GLCE, MAP4, UPP1, BUB1B-PAK6, FSTL4, SORCS2, NUF2, FAM124A, RWDD3, DDN, RHOU, SYNM, EIF1B, RPS6KA3, OPRD1, VNN1, MFGE8, NOS1AP,
STAT5B, DCBLD1, CNKSR2, NKAIN2, FBN1, HSP90B1, GRM3, FST, RNF157, ATP2A3, ECHDC2, RPRD1A, ALDH1A3, SYNGR3, SPATA13, CKS1B, FBLN2, SV2C, IGSF8, PDLIM5, ARHGEF4, PTHLH, RELN, SMOC1, TCERG1L,
JAG1, SHISA9, NSA2, SMC2, SEMA3C, KRT12, DKK3, RNF182, PARM1, CSPG5, IGSF1, PPP6R1, EPHA3, STPG1, CLOCK, IL1RAP, MAL2, TPGS2, NPDC1, SLC25A30, TMEM164, SLC9A6, CHN2, LAPTM4B, ITPK1,
NSG2, NUMBL, SRI, PCP4, SUCLA2, MAN1A2, UNC13B, MXRA7, CNTN1, ACKR3, ANP32E, AGAP1, SLC20A1, RHOBTB2, AGO2, MYO5B, TMEM97, LAMC2, PDE4B, ADAMTS3, CNTN3, GREB1L, FRMD4B, INPP5A, PCDH9,
CAMKK2, MAN1C1, EYA1, LIN7A, SCCPDH, UFSP1, IGSF9, SMPDL3B, HMGB3, TAGLN3, RASSF3, RAB9B, BCS1L, NHLH1, GIMAP6, B4GALT4, HSPA1B, TTYH1, RIMBP2, LINGO3, CNIH3, XBP1, IFITM2, ABCG4, TPM2,
MAP2K5, ERMP1, SENP2, GDF10, ARRDC2, SYNPO, KLHL13, RBFOX3, GFRA2, SHCBP1, TMEM81, RAB26, CAMK2N1, ATP1B2, MAST3, MINPP1, PRKAR2B, MTFP1, CEBPA, OLFM3, CUX1, ARHGEF18, FLT3, IRS2, PRUNE2,
PHLDA1, IGFBP7, PDZRN3, BHLHE40, ARHGEF25, KCNG2, RAPH1, POLD1, CNOT6, NIPA1, TRPC5, MTCL1, CACNB1, EPHA10, PTPRZ1, TMEM132A, NEDD4, COL1A2, KCND2, BTBD3, LIG3, PARP8, CACNG3, VSTM2B, PTN,
SCLY, PRKCG, PPP1R13B, KNDC1, SLC30A3, PIK3R1, DDR1, CALB1, SOX11, COL22A1, MIAT, EXOC6, ROGDI, PNMA2, PVT1, TRPC4, P2RX5, DNAJB4, RIN1, NT5E, SKA2, INSM1, SNHG6, LGI1, EBPL,
FNIP2, NT5DC2, SH3BGRL3, NRGN, IQSEC3, PID1, ACHE, NTF3, RIMKLB, ZFP37, GREM2, RGS10, KLHL8, USP32, PTPRN2, PLCD3, TMSB10, PORCN, NAA50, GPRC5C, NECAB3, CSF2RA, TANC1, DLG1, FGFR2,
TAGLN, SART3, UHRF2, PXDN, CD55, ZFAND2B
